retinopathy-sensory neuropathy syndrome
Danio rerio, Alliance of Genome Resources disease annotations

A syndrome characterized by progressive visual impairment due to retinopathy (usually retinitis pigmentosa) and progressive sensory neuropathy resulting in distal sensory loss of various modalities (vibration, proprioception, pain) that has material basis inhomozygous or compound heterozygous mutation in the FLVCR1 gene on chromosome 1q32.

Identifier: DOID:0061157
Synonyms: AXPC1; PCARP; POSTERIOR COLUMN ATAXIA-RETINITIS PIGMENTOSA SYNDROME; posterior column ataxia with retinitis pigmentosa; RETSNS
Parent terms: is a autosomal recessive disease; is a retinitis pigmentosa; is a syndrome; is a Ataxia
Evidence codes: IEA electronic annotation

Associated genes (1):
- flvcr1 (FLVCR choline and heme transporter 1): implicated via orthology, IEA based on FLVCR1 (Hsa)
